# resistance to chemicals: decreased (hygromycin B) (part 1 of 3)

Organism: Saccharomyces cerevisiae S288C
Source: Saccharomyces Genome Database phenotype annotations

Genes whose perturbation gives this phenotype (614):
- ACL4: null, homozygous diploid, systematic mutation set, hygromycin B sensitivity is suppressed by supplementation with 500 mM KCl PMID:22384317
- ADA2: null, systematic mutation set PMID:21724935
- ADH1: null, homozygous diploid, systematic mutation set, strong growth defect PMID:16729036; null, homozygous diploid, systematic mutation set, hygromycin B sensitivity is suppressed by supplementation with 100 mM KCl PMID:22384317
- ADK1: null, homozygous diploid, systematic mutation set, moderate growth defect PMID:16729036; null, systematic mutation set PMID:21724935; null, homozygous diploid, systematic mutation set, hygromycin B sensitivity is not suppressed by supplementation with 500 mM KCl PMID:22384317
- ADO1: null, homozygous diploid, systematic mutation set, moderate growth defect PMID:16729036
- AFG3: null, systematic mutation set PMID:21724935
- AFT1: null, homozygous diploid, competitive growth PMID:16738548
- AGP2: null, classical genetics PMID:33806931
- AIM26: null, homozygous diploid, competitive growth PMID:16738548
- AIM3: null, classical genetics PMID:33806931
- AIM4: null, homozygous diploid, systematic mutation set, moderate growth defect PMID:16729036
- AKR1: null, homozygous diploid, systematic mutation set, strong growth defect PMID:16729036; null, systematic mutation set PMID:21724935
- ALD6: null, homozygous diploid, competitive growth PMID:16738548
- ALG1: unspecified, classical genetics PMID:7877969
- ALG2: unspecified, classical genetics PMID:7877969
- ALG3: unspecified, classical genetics PMID:7877969
- ALG5: unspecified, classical genetics PMID:7877969; null, homozygous diploid, systematic mutation set, moderate growth defect PMID:16729036; null, homozygous diploid, competitive growth PMID:16738548
- ALG6: null, homozygous diploid, systematic mutation set, moderate growth defect PMID:16729036; null, homozygous diploid, competitive growth PMID:16738548; null, homozygous diploid, systematic mutation set, hygromycin B sensitivity is suppressed by supplementation with 100 mM KCl PMID:22384317
- ALG8: null, homozygous diploid, systematic mutation set, moderate growth defect PMID:16729036; null, homozygous diploid, competitive growth PMID:16738548
- ANP1: unspecified, classical genetics PMID:2014241; unspecified, classical genetics PMID:7877969; null, homozygous diploid, systematic mutation set, strong growth defect PMID:16729036; 2 more
- API2: null, homozygous diploid, competitive growth PMID:16738548
- APL2: null, homozygous diploid, systematic mutation set, strong growth defect PMID:16729036; null, homozygous diploid, competitive growth PMID:16738548; null, homozygous diploid, systematic mutation set, hygromycin B sensitivity is not suppressed by supplementation with 500 mM KCl PMID:22384317
- APL5: null, homozygous diploid, competitive growth PMID:16738548
- APL6: null, homozygous diploid, systematic mutation set, moderate growth defect PMID:16729036; null, homozygous diploid, competitive growth PMID:16738548
- APM1: null, homozygous diploid, systematic mutation set, strong growth defect PMID:16729036; null, homozygous diploid, competitive growth PMID:16738548
- APM3: null, homozygous diploid, competitive growth PMID:16738548
- APN1: null, homozygous diploid, systematic mutation set, strong growth defect PMID:16729036
- APQ12: null, systematic mutation set PMID:21724935
- APQ13: null, homozygous diploid, systematic mutation set, strong growth defect PMID:16729036
- APS1: null, homozygous diploid, competitive growth PMID:16738548
- APS3: null, homozygous diploid, systematic mutation set, moderate growth defect PMID:16729036; null, homozygous diploid, competitive growth PMID:16738548
- ARB1: repressible, classical genetics PMID:32320318
- ARF1 (Arf family GTPase ARF1): null, homozygous diploid, systematic mutation set, strong growth defect PMID:16729036; null, homozygous diploid, competitive growth PMID:16738548; null, systematic mutation set PMID:20043226; 2 more
- ARG82: null, homozygous diploid, systematic mutation set, strong growth defect PMID:16729036; null, homozygous diploid, systematic mutation set, hygromycin B sensitivity is suppressed by supplementation with 100 mM KCl PMID:22384317
- ARL1: null, homozygous diploid PMID:15126631; null, classical genetics PMID:15184059; null, homozygous diploid, systematic mutation set, strong growth defect PMID:16729036; 3 more
- ARL3: null, homozygous diploid, systematic mutation set, strong growth defect PMID:16729036; null, homozygous diploid, competitive growth PMID:16738548
- ARO7: null, systematic mutation set PMID:21724935
- ARP6: null, systematic mutation set PMID:21724935
- ARV1: null, systematic mutation set PMID:21724935; null, homozygous diploid, systematic mutation set, hygromycin B sensitivity is suppressed by supplementation with 100 mM KCl PMID:22384317
- ASC1: null, homozygous diploid, systematic mutation set, strong growth defect PMID:16729036; null, homozygous diploid, competitive growth PMID:16738548
- ASF1: null, homozygous diploid, systematic mutation set, strong growth defect PMID:16729036; null, systematic mutation set PMID:21724935
- ASI1: null, classical genetics PMID:34095778; null, classical genetics, marked sensitivity to hygromycin B, a compound which impairs translational fidelity PMID:35622489
- ASI3: null, classical genetics PMID:34095778
- ATG17 (protein kinase regulatory subunit ATG17): null, homozygous diploid, systematic mutation set, moderate growth defect PMID:16729036
- ATG20: null, systematic mutation set PMID:21724935
- ATG39: null, classical genetics, hygromycin B sensitive; modestly enhanced in an atg39Δ atg40Δ double knockout strain PMID:36818312
- ATG40: null, classical genetics, hygromycin B sensitive; modestly enhanced in an atg40Δ atg39Δ double knockout strain PMID:36818312
- ATS1: null, homozygous diploid, systematic mutation set, moderate growth defect PMID:16729036
- BAS1: null, homozygous diploid, systematic mutation set, strong growth defect PMID:16729036
- BCK1: null, homozygous diploid, competitive growth PMID:16738548
- BCK2: null, homozygous diploid, competitive growth PMID:16738548
- BDF1: null, homozygous diploid, systematic mutation set, strong growth defect PMID:16729036; null, systematic mutation set PMID:21724935; null, homozygous diploid, systematic mutation set, hygromycin B sensitivity is not suppressed by supplementation with 500 mM KCl PMID:22384317
- BEM1: null, systematic mutation set PMID:21724935; null, homozygous diploid, systematic mutation set, hygromycin B sensitivity is suppressed by supplementation with 100 mM KCl PMID:22384317
- BEM4: null, homozygous diploid, competitive growth PMID:16738548
- BFR1 (Bfr1p): null, systematic mutation set PMID:21724935
- BIG1: null, classical genetics PMID:12112232
- BMH1 (14-3-3 family protein BMH1): null, systematic mutation set PMID:21724935
- BMH2: null, systematic mutation set PMID:21724935
- BRE1: null, homozygous diploid, systematic mutation set, moderate growth defect PMID:16729036
- BRO1: null, homozygous diploid, systematic mutation set, moderate growth defect PMID:16729036; null, homozygous diploid, competitive growth PMID:16738548; null, homozygous diploid, systematic mutation set, hygromycin B sensitivity is suppressed by supplementation with 100 mM KCl PMID:22384317
- BSD2: null, homozygous diploid, competitive growth PMID:16738548
- BST1: null, homozygous diploid, systematic mutation set, moderate growth defect PMID:16729036
- BUB1: null, homozygous diploid, systematic mutation set, strong growth defect PMID:16729036
- BUD14: null, homozygous diploid, systematic mutation set, moderate growth defect PMID:16729036
- BUD25: null, systematic mutation set PMID:21724935
- BUD27: null, homozygous diploid, systematic mutation set, strong growth defect PMID:16729036; null, classical genetics PMID:19387492
- BUD30: null, homozygous diploid, systematic mutation set, moderate growth defect PMID:16729036
- BUD31: null, homozygous diploid, systematic mutation set, strong growth defect PMID:16729036
- BUD32: null, systematic mutation set PMID:20043226
- BUR2: null, systematic mutation set PMID:20043226; null, homozygous diploid, systematic mutation set, hygromycin B sensitivity is not suppressed by supplementation with 500 mM KCl PMID:22384317
- CAC2: null, homozygous diploid, competitive growth PMID:16738548
- CAJ1: null, homozygous diploid, competitive growth PMID:16738548
- CAX4: null, classical genetics PMID:10024662; unspecified, classical genetics PMID:10024662; null, homozygous diploid, systematic mutation set, moderate growth defect PMID:16729036; 1 more
- CBF1: null, homozygous diploid, competitive growth PMID:16738548
- CBF5: reduction of function, phenotype assays PMID:40173234
- CCR4: null, classical genetics PMID:12395202
- CCW12 (Ccw12p): null, homozygous diploid, systematic mutation set, strong growth defect PMID:16729036; null, homozygous diploid, competitive growth PMID:16738548
- CCZ1: null, classical genetics PMID:15184059
- CDC31: conditional, classical genetics, permissive temperature (30°C) PMID:18160718
- CDC40 (Cdc40p): null, homozygous diploid, systematic mutation set, moderate growth defect PMID:16729036; null, systematic mutation set PMID:21724935; null, homozygous diploid, systematic mutation set, hygromycin B sensitivity is not suppressed by supplementation with 500 mM KCl PMID:22384317
- CDC48: conditional, classical genetics, semi-permissive temperature (30°C) PMID:23358411
- CDC50: null, homozygous diploid, systematic mutation set, strong growth defect PMID:16729036; null, homozygous diploid, competitive growth PMID:16738548; null, homozygous diploid, systematic mutation set, hygromycin B sensitivity is suppressed by supplementation with 100 mM KCl PMID:22384317
- CDC73: null, classical genetics PMID:12395202; null, homozygous diploid, systematic mutation set, moderate growth defect PMID:16729036; null, homozygous diploid, competitive growth PMID:16738548
- CDH1 (Cdh1p): null, classical genetics, marked sensitivity to hygromycin B, a compound which impairs translational fidelity PMID:35622489
- CHC1: null, systematic mutation set PMID:20043226
- CHS5: null, homozygous diploid, systematic mutation set, strong growth defect PMID:16729036; null, homozygous diploid, competitive growth PMID:16738548; null, homozygous diploid, systematic mutation set, hygromycin B sensitivity is suppressed by supplementation with 100 mM KCl PMID:22384317
- CIN5: null, systematic mutation set PMID:20043226
- CIN8: null, homozygous diploid, competitive growth PMID:16738548
- CKI1 (bifunctional choline kinase/ethanolamine kinase CKI1): null, homozygous diploid PMID:15126631
- CLC1: null, homozygous diploid, systematic mutation set, moderate growth defect PMID:16729036
- CLN2 (cyclin CLN2): null, homozygous diploid, competitive growth PMID:16738548
- CLN3: null, homozygous diploid, systematic mutation set, moderate growth defect PMID:16729036
- CNE1: null, homozygous diploid, systematic mutation set, strong growth defect PMID:16729036; null, homozygous diploid, competitive growth PMID:16738548
- COG5: null, homozygous diploid, systematic mutation set, moderate growth defect PMID:16729036; null, homozygous diploid, competitive growth PMID:16738548; null, systematic mutation set PMID:21724935; 1 more
- COG6 (Golgi transport complex subunit COG6): null, homozygous diploid, systematic mutation set, strong growth defect PMID:16729036; null, homozygous diploid, competitive growth PMID:16738548; null, systematic mutation set PMID:21724935; 1 more
- COG7: null, homozygous diploid, systematic mutation set, moderate growth defect PMID:16729036; null, homozygous diploid, competitive growth PMID:16738548; null, systematic mutation set PMID:21724935
- COG8: null, homozygous diploid, systematic mutation set, strong growth defect PMID:16729036; null, homozygous diploid, competitive growth PMID:16738548; null, systematic mutation set PMID:21724935
- COX16: null, systematic mutation set PMID:21724935
- CPA1: null, systematic mutation set PMID:20043226
- CPR7: null, homozygous diploid, systematic mutation set, moderate growth defect PMID:16729036; null, classical genetics, hypersensitive relative to wt PMID:39825589
- CSE2: null, systematic mutation set PMID:21724935
- CSF1: null, homozygous diploid, systematic mutation set, strong growth defect PMID:16729036; null, homozygous diploid, competitive growth PMID:16738548; null, systematic mutation set PMID:21724935
- CSG2: null, homozygous diploid, competitive growth PMID:16738548
- CSI2: null, homozygous diploid, systematic mutation set, hygromycin B sensitivity is suppressed by supplementation with 100 mM KCl PMID:22384317
- CTF18: null, systematic mutation set PMID:21724935
- CTF4: null, homozygous diploid, systematic mutation set, moderate growth defect PMID:16729036; null, systematic mutation set PMID:21724935; null, homozygous diploid, systematic mutation set, hygromycin B sensitivity is suppressed by supplementation with 100 mM KCl PMID:22384317
- CTF8: null, systematic mutation set PMID:21724935
- CTK1: repressible, classical genetics, hygromycin B decreases translational accuracy already compromised by a mutant defective in coding fi PMID:17545469
- CTK2 (Ctk2p): null, systematic mutation set PMID:21724935
- CTK3: null, homozygous diploid, systematic mutation set, moderate growth defect PMID:16729036; null, homozygous diploid, systematic mutation set, hygromycin B sensitivity is not suppressed by supplementation with 500 mM KCl PMID:22384317
- CTR9: null, classical genetics PMID:12395202
- CUB1: null, homozygous diploid, systematic mutation set, strong growth defect PMID:16729036; null, systematic mutation set PMID:21724935
- CUE1: null, homozygous diploid, systematic mutation set, moderate growth defect PMID:16729036; null, homozygous diploid, competitive growth PMID:16738548; null, classical genetics, decreased proteotoxic stress resistance in the null mutant treated with hygromycin B; similar result PMID:42222858
- CWH41: unspecified, classical genetics PMID:7877969; null, homozygous diploid, systematic mutation set, strong growth defect PMID:16729036; null, homozygous diploid, competitive growth PMID:16738548
- CWH43: null, homozygous diploid, competitive growth PMID:16738548
- CYB2: null, homozygous diploid, competitive growth PMID:16738548
- CYB5: null, homozygous diploid, systematic mutation set, moderate growth defect PMID:16729036
- CYC8: null, systematic mutation set PMID:21724935
- CYT1: null, homozygous diploid, systematic mutation set, hygromycin B sensitivity is suppressed by supplementation with 100 mM KCl PMID:22384317
- DBP5: unspecified, classical genetics PMID:17272721
- DBP7: null, systematic mutation set PMID:20043226; null, systematic mutation set PMID:21724935; null, homozygous diploid, systematic mutation set, hygromycin B sensitivity is not suppressed by supplementation with 500 mM KCl PMID:22384317
- DEF1: null, systematic mutation set PMID:21724935
- DHH1: null, homozygous diploid, systematic mutation set, moderate growth defect PMID:16729036; null, homozygous diploid, competitive growth PMID:16738548; null, systematic mutation set PMID:20043226; 2 more
- DIA2: null, systematic mutation set PMID:21724935
- DIA4: null, homozygous diploid, systematic mutation set, moderate growth defect PMID:16729036
- DID4: null, homozygous diploid, systematic mutation set, strong growth defect PMID:16729036; null, homozygous diploid, competitive growth PMID:16738548; null, homozygous diploid, systematic mutation set, hygromycin B sensitivity is suppressed by supplementation with 100 mM KCl PMID:22384317
- DIP5: null, homozygous diploid, competitive growth PMID:16738548
- DPH1: null, classical genetics, hypersensitive relative to wt PMID:39825589
- DRS2: conditional, classical genetics, permissive temperature (30°C) PMID:8247005; null, homozygous diploid, systematic mutation set, strong growth defect PMID:16729036; null, homozygous diploid, competitive growth PMID:16738548; 1 more
- DST1: null, systematic mutation set PMID:21724935
- DUF1: null, systematic mutation set PMID:21724935
- EAF1: null, homozygous diploid, systematic mutation set, strong growth defect PMID:16729036; null, homozygous diploid, systematic mutation set, hygromycin B sensitivity is suppressed by supplementation with 100 mM KCl PMID:22384317
- EBP2: conditional, classical genetics PMID:15515129
- ECM10: unspecified, classical genetics, hypersensitive PMID:9335584
- ECM11: unspecified, classical genetics, hypersensitive PMID:9335584
- ECM14: unspecified, classical genetics, hypersensitive PMID:9335584
- ECM15: unspecified, classical genetics, hypersensitive PMID:9335584
- ECM16 (ATP-dependent RNA helicase ECM16): unspecified, classical genetics, hypersensitive PMID:9335584
- ECM19: unspecified, classical genetics, hypersensitive PMID:9335584
- ECM2: unspecified, classical genetics, hypersensitive PMID:9335584
- ECM31: unspecified, classical genetics, hypersensitive PMID:9335584
- ECM32: unspecified, classical genetics, hypersensitive PMID:9335584
- ECM33: unspecified, classical genetics, hypersensitive PMID:9335584; null, homozygous diploid, competitive growth PMID:16738548
- ECM5: unspecified, classical genetics, hypersensitive PMID:9335584
- EFB1: reduction of function, classical genetics PMID:19095653
- EFT2: null, homozygous diploid, systematic mutation set, strong growth defect PMID:16729036; null, homozygous diploid, competitive growth PMID:16738548; null, homozygous diploid, systematic mutation set, hygromycin B sensitivity is suppressed by supplementation with 100 mM KCl PMID:22384317; 1 more
- EKI1: null, homozygous diploid, systematic mutation set, hygromycin B sensitivity is not suppressed by supplementation with 500 mM KCl PMID:22384317
- ELM1: null, homozygous diploid, competitive growth PMID:16738548
- ERD1: null, homozygous diploid, competitive growth PMID:16738548; null, classical genetics PMID:34821548
- ERG2: null, systematic mutation set PMID:21724935
- ERG24: null, homozygous diploid, systematic mutation set, strong growth defect PMID:16729036
- ERG28: null, homozygous diploid, systematic mutation set, hygromycin B sensitivity is not suppressed by supplementation with 500 mM KCl PMID:22384317
- ERG3: null, homozygous diploid, systematic mutation set, strong growth defect PMID:16729036; null, homozygous diploid, competitive growth PMID:16738548; null, systematic mutation set PMID:21724935; 1 more
- ERG4: null, homozygous diploid, systematic mutation set, strong growth defect PMID:16729036; null, homozygous diploid, competitive growth PMID:16738548
- ERG5: null, systematic mutation set PMID:21724935
- ERG6: null, systematic mutation set PMID:20043226; null, systematic mutation set PMID:21724935
- ERS1: null, classical genetics PMID:15885099
- ERV14: null, systematic mutation set PMID:21724935
- ERV46: null, homozygous diploid, competitive growth PMID:16738548
- EST1: null, systematic mutation set PMID:21724935
- EST2: null, systematic mutation set PMID:21724935
- EST3: null, systematic mutation set PMID:21724935
- FAB1: null, homozygous diploid, systematic mutation set, hygromycin B sensitivity is suppressed by supplementation with 100 mM KCl PMID:22384317
- FEN2 (Fen2p): null, homozygous diploid, systematic mutation set, moderate growth defect PMID:16729036
- FIG4 (phosphatidylinositol-3,5-bisphosphate 5-phosphatase): null, homozygous diploid, systematic mutation set, strong growth defect PMID:16729036; null, homozygous diploid, competitive growth PMID:16738548
- FOX2: unspecified, classical genetics, hypersensitive PMID:9335584
- FYV10: null, systematic mutation set PMID:12663529
- FYV4: null, homozygous diploid, systematic mutation set, strong growth defect PMID:16729036; null, homozygous diploid, systematic mutation set, hygromycin B sensitivity is suppressed by supplementation with 100 mM KCl PMID:22384317
- FYV6: null, systematic mutation set PMID:21724935
- GAS1: null, homozygous diploid, systematic mutation set, strong growth defect PMID:16729036; null, homozygous diploid, systematic mutation set, hygromycin B sensitivity is not suppressed by supplementation with 500 mM KCl PMID:22384317
- GAT2: null, classical genetics PMID:21810245
- GCN5: null, systematic mutation set PMID:21724935
- GCR2: null, homozygous diploid, systematic mutation set, moderate growth defect PMID:16729036
- GCS1: null, homozygous diploid, systematic mutation set, strong growth defect PMID:16729036; null, homozygous diploid, competitive growth PMID:16738548; null, systematic mutation set PMID:21724935
- GDA1: null, homozygous diploid, competitive growth PMID:16738548
- GEF1: null, homozygous diploid, competitive growth PMID:16738548; null, homozygous diploid, systematic mutation set, hygromycin B sensitivity is suppressed by supplementation with 100 mM KCl PMID:22384317
- GET1: null, classical genetics PMID:18724936; null, homozygous diploid, systematic mutation set, hygromycin B sensitivity is not suppressed by supplementation with 500 mM KCl PMID:22384317; null, classical genetics PMID:23045389
- GET2: null, homozygous diploid, systematic mutation set, strong growth defect PMID:16729036; null, homozygous diploid, competitive growth PMID:16738548; null, classical genetics PMID:18724936; 3 more
- GET3: null, homozygous diploid, systematic mutation set, strong growth defect PMID:16729036; null, homozygous diploid, competitive growth PMID:16738548; null, classical genetics PMID:21619481; 1 more
- GGA1 (ubiquitin-binding protein): null, homozygous diploid, systematic mutation set, hygromycin B sensitivity is suppressed by supplementation with 100 mM KCl PMID:22384317
- GGA2: null, homozygous diploid, competitive growth PMID:16738548; null, homozygous diploid, systematic mutation set, hygromycin B sensitivity is suppressed by supplementation with 100 mM KCl PMID:22384317
- GIM4: null, homozygous diploid, competitive growth PMID:16738548
- GIM5: null, homozygous diploid, systematic mutation set, strong growth defect PMID:16729036
- GIS2: null, systematic mutation set PMID:21724935
- GIS4 (Gis4p): null, systematic mutation set PMID:21724935
- GLN3: null, homozygous diploid, systematic mutation set, moderate growth defect PMID:16729036; null, homozygous diploid, competitive growth PMID:16738548; null, systematic mutation set PMID:20043226
- GLO3: null, homozygous diploid, systematic mutation set, hygromycin B sensitivity is suppressed by supplementation with 100 mM KCl PMID:22384317
- GON7: null, systematic mutation set PMID:21724935
- GOS1: null, systematic mutation set PMID:21724935; null, homozygous diploid, systematic mutation set, hygromycin B sensitivity is suppressed by supplementation with 100 mM KCl PMID:22384317
- GPI1: null, classical genetics PMID:10905355
- GRE2 (methylglyoxal reductase (NADPH-dependent) GRE2): null, classical genetics PMID:16598690
- GRR1 (SCF ubiquitin ligase complex subunit GRR1): null, homozygous diploid, systematic mutation set, hygromycin B sensitivity is suppressed by supplementation with 500 mM KCl PMID:22384317
- GSF2: unspecified, classical genetics, hypersensitive PMID:9335584
- GTB1: null, homozygous diploid, competitive growth PMID:16738548
- GTR1: null, homozygous diploid, systematic mutation set, moderate growth defect PMID:16729036; null, homozygous diploid, competitive growth PMID:16738548
- GTR2: null, homozygous diploid, competitive growth PMID:16738548; null, homozygous diploid, systematic mutation set, hygromycin B sensitivity is not suppressed by supplementation with 500 mM KCl PMID:22384317
- GUP1: null, homozygous diploid, systematic mutation set, strong growth defect PMID:16729036; null, homozygous diploid, systematic mutation set, hygromycin B sensitivity is not suppressed by supplementation with 500 mM KCl PMID:22384317
- GYP1: null, homozygous diploid, systematic mutation set, strong growth defect PMID:16729036; null, homozygous diploid, competitive growth PMID:16738548
- HAL5: unspecified, classical genetics, hypersensitive PMID:9335584; null, homozygous diploid PMID:15126631; null, homozygous diploid, competitive growth PMID:16738548; 2 more
- HAP5: null, homozygous diploid, systematic mutation set, hygromycin B sensitivity is not suppressed by supplementation with 500 mM KCl PMID:22384317
- HCM1: null, homozygous diploid, competitive growth PMID:16738548
- HGH1: null, classical genetics, hypersensitive relative to wt PMID:39825589
- HHF1: null, homozygous diploid, systematic mutation set, moderate growth defect PMID:16729036
- HHY1: null, systematic mutation set, Single copy or multi copy reintroduction of YEL059W does not rescue the observed hygromycinB sensiti PMID:20043226
- HLJ1: null, homozygous diploid, competitive growth PMID:16738548
- HMO1: null, homozygous diploid, systematic mutation set, moderate growth defect PMID:16729036
- HOC1: null, homozygous diploid, systematic mutation set, strong growth defect PMID:16729036; null, homozygous diploid, competitive growth PMID:16738548; null, homozygous diploid, systematic mutation set, hygromycin B sensitivity is suppressed by supplementation with 100 mM KCl PMID:22384317
- HOF1: null, homozygous diploid, systematic mutation set, strong growth defect PMID:16729036
- HOS2: null, classical genetics PMID:38783136
- HPR1 (Hpr1p): null, classical genetics PMID:12395202; null, homozygous diploid, systematic mutation set, strong growth defect PMID:16729036; null, systematic mutation set PMID:21724935
- HRD1: null, classical genetics PMID:26055716; null, classical genetics, moderately sensitive PMID:32083242; null, classical genetics PMID:34095778
- HTL1 (Htl1p): null, homozygous diploid, systematic mutation set, strong growth defect PMID:16729036; null, systematic mutation set PMID:21724935
- HTZ1 (histone H2AZ): null, systematic mutation set PMID:21724935
- IES6: null, homozygous diploid, systematic mutation set, moderate growth defect PMID:16729036
- ILM1 (Ilm1p): null, homozygous diploid, systematic mutation set, strong growth defect PMID:16729036; null, systematic mutation set PMID:21724935; null, homozygous diploid, systematic mutation set, hygromycin B sensitivity is suppressed by supplementation with 500 mM KCl PMID:22384317
- IML3: null, classical genetics PMID:33806931
- IMP21: unspecified, classical genetics, hypersensitive PMID:9335584; null, homozygous diploid, systematic mutation set, strong growth defect PMID:16729036; null, homozygous diploid, competitive growth PMID:16738548; 1 more
- INP53: null, homozygous diploid, systematic mutation set, strong growth defect PMID:16729036; null, homozygous diploid, competitive growth PMID:16738548
- IRA2: null, homozygous diploid, competitive growth PMID:16738548; null, systematic mutation set PMID:21724935
- IRC10: null, homozygous diploid, systematic mutation set, hygromycin B sensitivity is not suppressed by supplementation with 500 mM KCl PMID:22384317

Parent terms: is a resistance to chemicals: decreased
